Compound: procainamide hydrochloride
Species: Homo sapiens
Database: DSigDB
Evidence: approved drug, PubChem bioassay activity

Targets (11):
- CHRM4 (cholinergic receptor muscarinic 4)
- SCN10A (sodium voltage-gated channel alpha subunit 10)
- SCN11A (sodium voltage-gated channel alpha subunit 11)
- SCN1A (sodium voltage-gated channel alpha subunit 1)
- SCN2A (sodium voltage-gated channel alpha subunit 2)
- SCN3A (sodium voltage-gated channel alpha subunit 3)
- SCN4A (sodium voltage-gated channel alpha subunit 4)
- SCN5A (sodium voltage-gated channel alpha subunit 5)
- SCN7A (sodium voltage-gated channel alpha subunit 7)
- SCN8A (sodium voltage-gated channel alpha subunit 8)
- SCN9A (sodium voltage-gated channel alpha subunit 9)
